POU2F1::SOX2
Homo sapiens, Harmonizome dataset JASPAR Predicted Human Transcription Factor Targets 2025

Link: https://jaspar.elixir.no/matrix/MA1962.1
Set type: transcription factor
Association: target gene-transcription factor associations predicted using known transcription factor binding site motifs
Measurement: association by computational motif search

Genes (2500):
H3C7, AKAP17A, H4C15, SMUG1, ZNF430, TMEM225B, NANOGNB, BPNT1, DYTN, EVI2A, TOX4, OR4K14, GYPE, FCGBP, PCDHAC1, GLYAT, DSCAM, FSTL5, UNC13B, TMPRSS11B, BAX, LMO3, ATP1B2, ZNF221, FGB,
KLRF1, GABRD, BUB1B-PAK6, OR2G6, CSNK2A2IP, POSTN, IBSP, FGF12, IDO2, AFF1, TRIM49D2, RNASE7, CFH, RGS18, OR2AK2, PRKAR2B, OR5P3, ASDURF, ARMCX5-GPRASP2, OR5AK2, OR4D6, ABCA6, TAS2R30, ADH1B, PCDHA10,
SCML4, OR2L3, NBPF8, GPR65, NPVF, HTN1, RUNX2, RNASE9, RAB33B, GJA9, MEP1A, PTRH2, OR1L6, ANXA10, ODAM, OR4Q2, ACVR1B, NXPE4, KRTAP6-3, OR8A1, PMEL, RB1CC1, CA1, A1CF, TLR6,
GNAT3, ENAM, PYDC2, FCAR, FMO4, OR5K1, CCR6, MAGED2, OR9K2, TARP, OR4C45, DEFB134, ZNF532, IFI44, OR2L5, COPS2, GPHRA, KRT28, H2BC4, ARL14EPL, OR14A16, DUSP12, TAS2R46, MARCHF7, MMP12,
SHOC2, TAS2R43, PLAAT1, NAPSA, IFNA8, TCEAL2, KAT14, PCDHGA4, OMD, IDS, TAS2R31, OR5H1, GMNC, CATSPERB, PLA2G1B, OR52E1, OR2T5, TRPS1, RAB6C, AASDHPPT, NAALADL2, AICDA, VWA2, USP47, BCHE,
NPIPA5, OR4N4, PCDHGA9, DUSP19, PITRM1, DEFB126, OR8G1, CLRN1, MIER3, TLR1, NME9, OR13F1, GPR15, OR9H1, ANTXR2, KRTAP22-2, FPR1, VIT, BAZ2B, OR2M3, AKR1C1, PRR20E, LIPM, ASB17, OSGIN2,
FER1L6, OR1C1, TRIM51G, SPINT4, EQTN, ARTN, ZBTB33, SULT1E1, CLDN12, ADGRL2, RHAG, OR4M2B, OR2L2, PCDHA7, BMX, CLEC7A, C8A, OR4K15, CYLC2, LMNTD1, SAP30, WDR49, TNFRSF11B, SMC4, OR8U1,
HSD3B2, GNLY, SPMIP7, OR6Y1, BLK, FBF1, FAM47C, RPS23, ZNF536, OR8K5, FAM3C, POLR3B, DEFB109B, RAB2B, KDM4F, RGL4, GNE, OR4S2, OR5L2, OR10Z1, TRMU, API5, PET117, HPGDS, SELENOP,
ABCA10, SLC2A11, CYP7A1, MACIR, PGCKA1, VSTM2A, MMP13, KRTAP7-1, OR51F1, OR5D13, PLSCR2, OR10G8, NEUROD6, MOCS2, GBA3, PNKD, OR4N4C, OMG, GMNN, DEFB105A, ATAT1, PCDHGB5, TAS2R13, PLA2G4A, SLFN14,
CLEC1B, SLC38A1, DEUP1, LNC-LBCS, IGSF6, GLYATL3, VTA1, PCDHA5, MMAA, TNFSF13B, OR1E1, OR13A1, LDHB, MYT1L, TMEM212, OR4C16, LYZL1, PTPRQ, GORASP2, TTR, POU2AF2, SLCO1B1, KRTAP25-1, IL36R, OR5T2,
TTYH1, IL36RN, CXXC1, CPM, ADAMDEC1, OR5K3, CTLA4, SRY, KPNA2, OR2AJ1, CHRM5, SPMIP11, MKRN2OS, OR6C3, OR2T10, SOS1, OR6C68, TPH2, SLC9A9, BTN3A3, RHBDD2, BPY2C, OR13C5, DNAJB13, CLEC3A,
OR4L1, PRDM9, EYS, EHHADH, FAM110B, CYP2C8, OR4C3, SMARCAD1, PLPP6, GSTM2, BTN1A1, PRL, OPN1MW3, KRT20, ZNF396, SMR3B, OR6P1, CST8, ST6GALNAC5, OR5H15, ARHGEF33, HIVEP2, SPATA7, FOXG1, ABCB5,
ANKRD37, PCDHA2, PFDN4, NOL11, GDF3, FCRLB, TAS2R50, SLC9A4, HFE, IL17F, OR2B2, KCTD6, KIF20B, GLYATL2, GINM1, DLC1, SMC6, HTR3B, OR13C9, GPRC6A, IL6, TENT2, CEP120, DRC8, NOX3,
CCDC54, ZNG1E, STK35, DDX53, MTRFR, SPRR2A, LAMP5, ANKRD55, OR52J3, PCDHA11, CYLC1, IFNA14, STX8, CFAP52, AQP9, CHAC2, GARIN1A, PCDHGB1, MOGAT2, EHD1, SCN3A, GRIA4, TAFA2, RAB9B, ZIM3,
CORO7-PAM16, ATF7IP, DEFB130A, RBM33-DT, TMPRSS11D, S1PR1, OR4C11, OR6C76, NF2, DCAF8L2, PTPRB, IFIT1B, IFNB1, ZNF705G, NEO1, FAM153A, ICA1L, OOSP4A, GUCA1C, OR4C15, CLCN3, SLCO1C1, CTSC, SRSF8, CYP4Z1,
TUBAL3, OR4F17, OR1L8, LYG2, CD3E, PCDHB4, ABCB1, TAF2, OR1Q1, ADAMTS6, BAAT, GPR141, CBLL1, OR14K1, OR5L1, POU1F1, PSD4, C1QTNF7, CCNB1IP1, ANGPTL3, ZNF22, PCDHB16, SLC22A9, OR6B1, GPX2,
RNLS, RRH, NBDY, SLC26A3, ECT2L, UNC93A, CUL4B, PSMA7, DAPK1, MS4A3, METTL2A, ZFP69B, OPRM1, CAPN13, COPS5, SNRNP48, DEFB113, HSD17B6, KRTAP19-1, KLHL15, MFSD11, GJD3, CFC1B, MMP3, OR2K2,
COPG1, TAX1BP1, SLC13A1, KCNH7, TOR1AIP1, CYP2C19, PLAC8L1, NRXN1, CCR2, OR11H1, OR11H12, ZBTB10, DNAAF4, IMPG1, SLCO1B3, CNTF, TMEM184C, COLQ, SLC18A1, PLCL2, ST8SIA5, TMPRSS4, GAPT, RRM1, OR12D1,
GPR34, LRTM3, SNX27, FAM47B, F2RL2, SPDYA, ZNF460, DGUOK, CDK1, OAS1, P2RY12, BBX, KRTAP20-3, BRINP2, NEBL, SAMSN1, MASTL, EFCAB3, TSHB, SP8, TMPRSS11A, ASIC2, ZNF530, USP14, SPDYE8,
NVL, DEFB130B, DNAJC12, NPL, PLGLB2, BDH1, A4GNT, EIF4H, GALNT3, SPATA31A3, ZNF224, GNAO1, BCO2, TMOD1, TNFSF18, YAP1, H4C7, IL12B, IL18R1, PPP1R42, FMNL1-AS1, PCDHGA12, LRRC19, P2RY10, KRTAP6-2,
CDH19, KRTAP21-2, TCEAL6, SEMA3C, CUBN, RBMS3, IQCJ-SCHIP1, BBS12, NXPE1, TINAGL1, OCM2, EFCAB13, KLHL4, VAMP7, CHEK1, PRPSAP2, HTN3, RPL36AL, LRRTM3, CHURC1-FNTB, PAX3, PLSCR5, ZNG1F, ADRM1, CHAMP1,
OR2J3, TM4SF1, OR13D1, ZSCAN23, DYNAP, VSIG2, TRPC6, KLHL41, PTPRU, COBLL1, HOXB6, AMPD1, OR2T7, IDH1, TPD52L1, GPR150, HAPLN1, ZFHX4, DHRS2, UTP4, OR10AG1, MAPRE2, SLC10A2, PKN1, SLC35A3,
FLAD1, LPGAT1, ICOS, KLRC1, RGS21, SLC25A3, CEP41, FSBP, PDE11A, SLC1A3, PRR23D2, TCHHL1, DUS4L, CASD1, HSFY2, LCA5, CWC27, KNSTRN, KCNMB3, SNRPN, PLEKHO2, OR52B2, CENPW, MNDA, KCNF1,
RAB37, SLC9B2, CLCA2, RPL34, GSTK1, CRISP1, GABRG2, ARHGAP11A-SCG5, PTHLH, EXO1, AGMO, EBLN1, SPX, CA3, POLA1, SPECC1, MYADML2, PCDHB2, IFNA7, LOXL2, GALNT15, KRTAP20-2, KRTAP19-5, MLPH, ANKRD30B,
REXO2, IL22RA2, OR5H14, MED12, OR14C36, KRTAP21-1, RNASE13, FAM135A, SPRR2E, USP25, TECRL, CSRNP3, CRX, ALKBH3, POLR3G, SLC22A7, MRGPRX2, OR6C75, OR10H4, OR5K4, NTS, SGCG, CFI, LMO7, OR2D3,
MYLK4, GADL1, DYNC1I2, TMIGD3, RAB18, GYPB, FILIP1L, PHF8, ADAM7, PSMD1, XAGE2, ZNF24, TASP1, TAF12, SLC25A46, GEN1, QPCT, DKK2, BMP2, PLA1A, KIAA0232, PATE3, RGS20, LRRC39, KCTD18,
GOLGA1, FBXW10, LRRC9, THSD1, SOCS4, KRTAP20-1, COL21A1, EPDR1, ADORA1, ABCA8, PCDHA3, NME5, MARVELD2, POM121L12, PLCL1, PCDHB10, DGKB, WDPCP, TRIM64C, SEPTIN14, RSPH4A, SLC10A5, RPS6KA6, GUCY1A1, FDCSP,
NUGGC, TTC8, GANC, LCE7A, GPR22, CFAP126, RTL3, NEK1, PCDHA13, POLH, COX7A2, CCDC70, PEX7, HEXB, SEMG1, CLPSL2, PHEX, HSFY1, RIMOC1, CLDN24, PCDHA12, EID3, OR4K17, TMEM150B, TAS2R20,
GSTO1, USP29, MALRD1, ZNF507, THSD4, ASIC5, CREB5, VWC2L, OR8J3, SPC25, SAMD9L, PCDHB6, ZNF554, COLGALT1, PCDHGB7, RERGL, TBP, OR52N1, TET2, EMX2, CEP97, SLC49A4, BAHCC1, OR2A42, KRT24,
ZPBP, OR4N5, SEPSECS, IGSF1, DEFB108B, PEX26, NENF, OPN3, FAM209A, ACKR4, BAG2, A2ML1, ZFAND6, MSTN, JCHAIN, RAPGEF4, LRRC31, TBC1D7, MGAT4C, NOX1, ECM2, CTSV, PRKAB1, WFDC10A, CWF19L2,
CDC73, HIF1AN, PPM1B, CD84, SPRR2F, KRTAP3-3, SELENOT, IFNA17, FER, TMPRSS11F, OR13C2, CARD6, SLC25A28, SYNPR, CUZD1, ZCCHC3, CD163, OR4K1, AIG1, GALNT1, NPIPB5, TVP23B, OTOL1, PITPNC1, OR5D14,
ALDH8A1, OR5M9, FUT5, ZSCAN5C, STATH, OR10A3, OR2T12, MGP, MAGEA9, STAMBPL1, TEX101, OR14L1, IRF1, RAB40A, PFKFB2, LMO2, CSNK1G3, CDH17, ALPK2, OR52I2, KIAA0408, TIGIT, GPR82, SLAMF7, GARIN6,
LDLRAD4, RABGAP1, SSBP1, UGT2B28, RNF11, WWTR1, PIK3CG, NT5E, SPATA45, MYL10, RAB10, SYT9, HSF2, ZNF547, SNTG1, CD163L1, ZRANB1, ASCC1, OPN5, CACNA1D, OR13C4, DNAJC18, UGT2A1, NSRP1, CR2,
KRTAP6-1, CPA2, POU6F2, NPIPB3, NPIPB4, OR2M4, CLIC5, CASQ2, FBXO34, ADAM20, OR2T1, OR5D3, PCDHA1, PPP3R1, TAF7L, IGFL2, TFAP2D, PYROXD1, CTAGE8, RCBTB2, NPIPB6, TECTB, TXLNB, OR5M8, KLHL8,
SPATA3, GIMAP6, SLC15A5, CLEC6A, TBC1D19, RFTN2, CD200R1, MARS2, ZBED8, FRRS1, GRXCR1, RAB43, HSPA4, ZNF90, LYRM9, SPINK14, ITPRID2, TG, KRTAP4-1, CACYBP, SMR3A, PRRG4, OOSP1, KRTAP13-3, LY6G6F,
CRYGS, MICAL2, NSG1, SMCO3, KRTAP3-2, GP5, MRPL19, METTL13, CARD8, OR8H3, IL20RB, TXK, CAPNS2, CFHR1, PLD3, LRP12, CFHR5, OR8J2, KCTD3, UTY, PLEKHB2, CROCC, DIO2, C4BPB, PLEKHM3,
ANKFN1, CDY1, SUCNR1, ORC5, TRIM49C, ITGB6, MYH15, LILRB1, RCN1, CEACAM21, DEFB114, CDK8, CFAP299, SYT12, GPR183, AKR1C2, MRPS11, MRPL46, NCF1, TLR8, OR6C65, TFEC, MGME1, IMPG2, USP53,
TANK, SLITRK5, STRIT1, RNF146, TCIM, ACE2, EYA1, PCDHB5, MMP2, TIMD4, PRELID2, OR13H1, SYPL2, RFPL4AL1, RFPL4A, ZDHHC23, SLC44A5, NLRP9, TINAG, NMUR2, DEFB110, VLDLR, OR6C6, LPL, FBN2,
BRIP1, MROH9, ARHGEF7, KERA, RFX3, CLDN10, RNASEH2B, SIRT6, ANKRD24, SPTA1, OR52M1, TRIM15, PCDHA9, OTOA, CSTA, PERP, OR1N2, LRRC28, ABCG1, PALLD, TMLHE, METTL2B, OR4A5, DSG4, OR2T33,
SPRYD3, OR8S1, MRPL44, KRTAP19-6, GTSF1, FGF7, OR4F29, OR4F21, OR4F16, GALNT14, PRCP, CRYGC, TPD52, SLC8A1, PNLIP, CNTNAP2, BTNL8, CD83, CLEC4G, FAM170A, SANBR, IPO5, SPRR1A, SPATA6L, YY2,
ACSM6, SLTM, TRAK2, SPAG1, NBEAL1, NYAP2, CD101, ERV3-1, RBMXL2, UTS2, ALG10B, HRNR, ZNF419, LPA, SAXO4, ZNF678, SDR42E2, CABCOCO1, KRTAP9-1, RPTN, VCAM1, OR1B1, DDX60L, OR10A5, MSRA,
ALDH1L1, SYNGAP1, ZNF716, CFHR2, GABRR3, METAP2, UBN2, CRACR2A, MMP1, PDHA2, NUTM2F, FSD2, PCSK2, FAM81B, SMLR1, DIDO1, PRRG2, SLC38A9, GNRHR, SPTBN1, FAM47E-STBD1, BLID, RGS4, MDFIC2, TWNK,
GPD2, PCDHGA1, HMGCR, GPC6, UGT2B11, TMEM202, NT5DC1, PIKFYVE, CDC14A, NEUROD4, SLC44A3, CNTNAP4, ASB15, CLDN23, CLEC1A, PPIG, PRSS58, UPB1, SLU7, PTTG1, OR5AS1, TOP3B, ROS1, SUFU, TCF12,
SARM1, NFATC1, RASSF8, CDCA4, SLC15A2, CD1C, ATP13A1, FGF13, IDO1, SLC36A2, AADACL2, ZNF275, RPL39, KCNJ2, ZNF471, LAMB4, RPGRIP1, ARHGAP11B, GDPD4, TAS1R2, OR5T1, CARD18, CETN2, OR2A12, PCDHGA6,
CLEC5A, LACTB, TOM1, OR5M11, OR10C1, GUCY2D, AMMECR1, GNG5B, NKTR, TSNAX-DT, CHRNA6, RPAP1, ADH7, PLEKHG1, CNGB3, SYNPO2L, IFNG, TAS2R19, RNF7, OR10H2, SLX4IP, FCRLA, LRIT2, NUDT19, HOXB3,
MGST2, DTHD1, LGALS3, SPRR4, MMP27, DDI2, PCDHGA11, KCNE4, SPANXA2, SERPINB6, CCDC191, PSMA3, CRYAB, FIBIN, LRRC18, CCIN, EIF2S3B, PCDHA4, MBOAT4, OR56B4, SLC26A4, SCG5, SMAP1, CCR8, ZNG1B,
ZNF227, IL33, PRPF38B, LTBP1, AMTN, CUX2, IGFLR1, FARS2, ENTHD1, SPARCL1, TAS2R16, SLC22A5, ADPRH, SPATA31F1, DCK, GYPC, AGGF1, XKR3, IFNL1, PCDHGB2, C4BPA, ASXL3, BSPRY, DHX36, CYP2C9,
PCDHGA10, MEIOB, NME4, FABP9, GKAP1, GATAD2A, CSF1, C1GALT1, CAPN2, ZNG1C, RNF8, CCT4, COMMD1, CRYM, FAM170B, PTPRM, OR4C46, DUT, FZD6, PCYT1B, ZC3H6, PLN, FIG4, ARID2, CC2D2B,
MPP2, ARL4A, MRLN, AMHR2, PRR32, P2RY14, PCDHGB4, HECW1, TM4SF18, NAALAD2, ZNF589, PPP3CC, RPL11, OR5I1, IBA57, AGO1, SLC1A4, UBE2B, CDKL3, EIF5, JAM3, NIPSNAP3A, CD226, LARP7, KRTAP21-3,
TEX13D, GPR75, TEN1, LIMS2, FOXB1, TRIM40, CYP39A1, ASB2, OXSM, RACGAP1, RANBP3L, TAF15, OR5B2, LIPK, CMC4, IAPP, CHD1L, ACRV1, FKBP1C, SLITRK6, SERPINA3, ADAD2, MSH3, PPP1R2C, IL10RB,
ARMC10, HCN3, COL19A1, CPLX2, SEC24A, MC2R, ZFAND2B, KTN1, PDE6H, ARHGEF28, SNX12, TAF7, PFKP, SFI1, GNG2, TLR10, OR6C2, PROS1, ZNF691, NKIRAS2, OR2J1, ERCC4, PKNOX2, TRIM49, HTR2B,
OR2A25, COQ7, WDCP, AIMP1, ZFHX3, CCDC179, LELP1, CCL15, LACC1, MTMR1, DRD3, TANGO6, NEIL3, CFHR4, DSPP, ITGA6, OR52N5, TECTA, OOSP4B, DEPDC1B, ARHGEF9, PIK3C2G, ZNF84, PGLYRP2, PSMD7,
WDR41, ARHGEF6, ARMC1, KRT40, PRR27, B3GNT6, AGO3, OR51Q1, SPRR2D, ASB11, PCDHB15, IFNW1, TYR, ZACN, MYH13, CCL23, HLA-DMB, ATOH1, ELF5, ZNF578, EBF1, MAPK7, MPP7, LUM, RBM22,
TMEM17, CCR3, RIMBP2, H2BW2, WDR36, MBTPS2, INVS, BMP5, PCDHB12, TMPRSS7, CACNA1C, SPOCK1, PCDHB9, EDAR, NECAP1, CA14, ZNF410, H2AL3, ZNF718, SLC31A2, CRYBG2, KRT26, SLC25A48, PJA1, MPL,
SYTL5, PPFIBP1, EPHA3, CEP85L, OXA1L, DUXA, TUBD1, USP26, OR51B6, PHETA2, APOL6, SMIM20, SLAMF6, CRLF2, HTR3E, CPB1, RPL35A, ARGFX, ARID1B, DPYD, DCBLD1, OR4M1, GEMIN2, PLPPR3, MS4A1,
PLEKHG7, COL14A1, AGR3, STK11IP, TRPC5OS, AZIN2, TEX50, TAFA3, KRT25, ATP6V0B, SMIM30, IL13RA2, CD302, SLC35A1, ACMSD, APOF, UGT2B15, OR5H6, ZNF596, CYB5R4, EFCAB8, SCG2, SEC62, SMIM19, KLHDC1,
EFCAB5, AADACL3, OLR1, BMP10, ZBTB35, DPPA3, DYDC2, COL5A2, HOXC11, XAGE5, LRRK2, PRDM7, APOBEC4, OR4F15, BRPF3, VPS45, JPT1, NUSAP1, WASH8P, ZNF679, QPCTL, H3-5, PBDC1, TAS2R1, MKRN3,
TIPE3, CCDC28A, ZNF573, RTL9, NANOS3, CADPS2, GLIPR1L2, CNTLN, WNT16, DEGS1, VPS37A, MTRF1, SENP6, LNCOG, SPDYE14, FFAR4, ZFP42, SEPTIN8, PGAP6, TRAPPC8, DLGAP5, KRTAP8-1, CEP126, ABRACL, GCNT3,
DMD, FRY, RPS4Y2, OR4D11, PRIM2, SLC10A6, PACRG, BNIP1, METTL21C, TRO, OR2A2, MYRIP, GNPDA2, LMBRD1, SLCO1B3-SLCO1B7, NPIPB12, TMEM128, STOML3, PLAAT3, ZNF317, CFHR3, IL18RAP, SDCBP, PSMF1, TLR3,
FAM240B, DGCR6L, ARHGAP29, UBE2T, IFNA10, EPCIP, RPL26L1, SPMIP3, TRAT1, LIPN, TNPO1, HAS2, PDZD9, GTF2H2C, CCDC172, G6PC2, ZNF85, GFRA1, SPAG6, OR1D5, MS4A12, OR4P4, FDXACB1, LYRM7, CLEC4M,
KRTAP1-1, SMNDC1, CBLL2, FLG2, COMMD4, NPS, TRIM44, UBAP1L, CALD1, DEFB125, IL13RA1, GFRAL, OR5AN1, SCYGR7, PRC1, DEFB131A, PDCD6IP, OR8B12, SLC17A1, GPT2, MICA, PLCXD3, TDRD3, OAZ3, TEX11,
SART3, SEMA3A, TMT1A, OR5AL1, MS4A13, BTN3A2, RUNX1, OR6F1, PF4, PCYOX1, RBL2, EID1, CCDC157, SF3A1, LGALS13, CLVS2, POLR1B, ADD3, PKHD1, ZNF852, ETV1, SSR3, LPAR4, IFIT3, OR10X1,
MOK, DEFB127, EEF1B2, KANSL1, PON1, CHMP7, SPIC, MRPS10, ANKUB1, JCAD, IL3RA, CPHXL2, KDM5D, GYS2, KIDINS220, GABRA2, FBXW10B, DAOA, ZNF684, MMP7, MGA, SETDB1, ZNF546, CD1E, LRCH3,
CPA5, FASN, OR4X1, OR51A7, TMEM209, OSTC, MEI4, NPIPB7, FTO, SULT1B1, PKD2L2, TRIM39, OR4S1, FOLR2, ARMCX3, NBPF12, LRRTM2, RGS1, ACYP1, CYP2J2, SMAP2, AKR1C4, FAM25G, CCNB3, TNXB,
GON4L, OR2B6, TSC22D2, H3-3A, SLC24A5, ZRANB2, ACADS, ESR2, OR1E2, HMSD, WDR64, NEK2, AHR, DAB2, L3MBTL3, ESD, WFDC8, RPL41, PDILT, RFLNB, USP40, CLEC12B, SRBD1, PHF20L1, CCDC196,
AOC3, TRIM49B, PGAP1, NTM, EIF3F, PGBD1, PHACTR1, CFAP54, PLK4, STK38L, OR52H1, MED7, WDR75, LIN7B, PYDC1, RIDA, SRSF3, UQCC3, ITGA4, ITIH6, OR2G3, CASR, NSUN3, SERPINE3, TMEM33,
EPC1, NCAM1, PSMA8, SRR, FAM114A1, DHRSX, XRCC5, PIK3C3, POLR3F, SERPINI2, ZNF527, CPT1A, IL33R, TLK1, DHDH, BCL11B, CMC2, PAGE2B, RPN2, ANKRD1, NECTIN3, FATE1, UGT2A2, OR51T1, COQ8B,
TBL1XR1, TMPRSS11E, LRRC37A3, UPRT, KLRC3, TRIML1, GCG, HOOK3, COLEC10, CABS1, PLG, CST9L, F13B, TMEM156, FETUB, SPINK7, DAD1, APBB1IP, ZNF197, CEP89, FUCA2, MS4A7, SGPP2, CRYL1, TMEM165,
CDY2A, OR56B2, ANXA13, TTLL10, CCDC81, RAVER2, TRMT9B, PARD3, LONP1, GPRC5D, PPARGC1A, RAMP2, KCNAB1, FNDC3B, CASP10, ZNF382, ZNF529, NTMT2, SNAPC1, TTC23, SLC25A38, ZNF830, JPH3, KRTAP20-4, RHBDD1,
IFNA4, NAGK, DAAM2, IFTAP, OR52I1, OR11G2, POLR1A, OR6M1, SRI, TM4SF4, ZNF260, RCAN3, ARID5B, CYSLTR1, REG1B, GRIK5, REPIN1, CFAP91, KLB, OR2I1, ZNF705A, RTN4IP1, DCT, CDX1, DDX59,
MARCO, DIRAS3, SRD5A3, ZNF880, AKAP4, DOC2A, TRIM43B, NRG1, MAP10, ACSL3, TRIM61, MCHR1, KLF5, OR2V2, CLIP4, GP2, HEPH, ID4, BCL2A1, CLDN20, UBTFL1, POLR2K, SIAH3, SENP8, SLC7A13,
HTR4, PDZD2, KLF7, ZNF701, PKN2, BRMS1L, SRPRB, MAGEB10, FMO3, SERPINA9, AGXT, AAGAB, PCDHB7, POPDC2, NR2F1, RPA3, ZNF8, SPRY1, OR5M3, CROT, CRISP3, EVX1, TAAR1, TRIM55, OR8H1,
VN1R1, NIPAL3, NOX5, CHL1, GTF2E2, UTP14C, OR2M2, GABPA, KRTAP11-1, CCNC, OR52R1, NOAZFP, CPA4, TCEAL4, NPIPB11, ADAMTSL1, TERF2IP, TMEM170B, SEC61A1, LGALS9C, NUDT4B, ATP6V1G3, SYNDIG1, PYDC5, TEX46,
ANO3, CASP1, DDX47, DAPL1, TAAR2, ST18, HNRNPCL4, KCND2, SMIM18, PAIP2, AGAP4, HIGD1B, PLBD1, ZNF117, HYDIN, TECPR2, CINP, RERG, PSMA6, CRB1, ZBED11, MANEA, SPRY3, MSR1, CFAP97D1,
OR4F3, HEPACAM2, SLC35F3, IL5, VIM, STEAP2, CCDC169-SOHLH2, EHBP1, MCUB, INSYN2B, LY9, GRID2, OR5AR1, PLET1, FRK, MAGOHB, MNAT1, HMGXB3, RADX, CARNS1, RPL27, CFAP47, WDR12, MAP2K6, RAB5B,
MBIP, CHIA, SLC3A1, KRTAP4-3, RNASE3, ABHD17C, SAA4, OAZ1, AMY2A, RBM25, CHCHD2, PCED1B, OR14J1, OR10K1, SPA17, RNF212B, MED23, ENPP3, ZNF354C, PHF24, TNKS2, CYP3A43, TMED10, DTNA, SPATA18,
EMB, PCNX4, SCYGR6, PLXNA2, ZNF577, HMCN1, METTL6, ZSCAN32, AEN, ERICH2, SLC2A2, BPHL, CYP3A7-CYP3A51P, SRPK2, ZC3H8, DMTF1, CLCA1, SNX7, LRRC37A2, SLC30A9, ADAMTSL4, TRIM42, CD2AP, CSN1S1, GLB1L3,
ZP4, CDC42EP3, RIPOR2, STK4, NCKAP5, PCDHA6, NEIL2, ZEB2, OR5D18, ZNF773, RAB14, PIGT, ACP3, NPBWR1, MAGEB6, MEPE, URGCP-MRPS24, MAP4K4, CDX4, TCF21, KCNRG, CDKAL1, OR4C13, ICE1, RPS24,
NBPF6, PHOX2B, MAT2B, OR52A1, KIFBP, CFAP107, FAM13B, SEMA6D, HMGCLL1, NT5M, SBDS, LRRC63, ARRDC3, HSF1, BOP1, ZSCAN20, SPRR1B, CCND1, FDX1, XRN2, UGT3A1, SETSIP, STK17B, IL15, GPRC5C,
THG1L, GPX8, XRCC4, MTMR9, NXT2, OR5B12, OR2J2, OVOL3, SAYSD1, OR12D2, MBD3L5, DEFB105B, WDR5, HIKESHI, KLRC2, PRPS2, AGTR2, YAE1, HAVCR1, FSHR, GMCL2, AP4S1, IL1RAPL1, TIMM22, DENND4C,
OR5H2, BDH2, ERLIN2, ITM2B, SLC25A31, MAPT, C3AR1, RNF141, SACS, ZNF585A, GNL3, GBA1, OR2L13, WWC1, BEST3, ANKDD1B, FAM204A, MRPS35, PPP3CA, NEK4, AKR1E2, XK, TNFRSF13B, SPANXN3, SEC23B,
OR7G3, AMN1, SOAT1, PGBD2, OR2F1, KATNA1, EFCAB11, PCM1, NDRG1, ZNF778, DPPA2, IFT56, TNFAIP8, SPCS1, SPEM1, APEX1, PLAAT4, H2AC7, PRR5L, PHF5A, PCDHB11, SPATA31H1, EI24, FKBP7, SLC30A10,
GLRX5, BLNK, FGL2, GGA2, C1QTNF2, FIS1, TPRX1, NIPAL4, KRT31, ENDOD1, OR13C3, C1QTNF9, ACACA, TADA2A, ANTXRL, TCEAL7, ARMCX5, OR5AP2, RXYLT1, UBE3D, ARSF, MMP10, ANXA3, HBS1L, ZNF35,
MRS2, ACP7, SEH1L, KCTD14, PTX3, S100G, NCBP2, MYH16, RORB, PARP15, ST7L, PTDSS2, RAPGEF3, HELQ, MRPS18C, ZNF502, ATP11B, LYRM4, ZNF765, GULP1, ING3, P2RX2, CPLX4, SIRT4, CHRNA9,
GPA33, GAD1, DDX17, TREML1, PMPCB, RSPH9, DNAJC5B, CTSE, TMEM207, NPIPB9, TNFSF15, PPY, PDPK1, SMAD4, VSNL1, ZNF892, RAD54B, DNAJA4, KRTAP17-1, CCL18, ABCA13, PLAU, ANKRD61, ALAS2, FPGT-TNNI3K,
MIOS, DEFB107A, ZNF66, PCDHB1, CLEC12A, SIGLECL1, PDGFD, SOX5, ALG13, PREX2, MYCT1, TDRD15, XIRP2, ATXN7L3B, KDM4A, OR9A4, PIF1, ZNF484, TDRD1, RPL5, RIPK1, RNPEP, PRNP, ACTRT3, KRTAP19-8,
ISL2, VN1R2, MDFI, MAP3K4, AASDH, OR10A2, ATP2B4, TRIM23, CTNNB1, CASP12, PTP4A1, FBXO10, ZNF345, RTF2, STMND1, UNC45A, ACSM3, CPE, MTARC2, SLC25A27, ANKRD22, ARPP21, ABCA5, TCAF1, OR9I1,
FKBP14, PABPC3, AZIN1, THUMPD2, NLGN4Y, LRFN3, NOPCHAP1, PCDH20, NCR1, LRRC3, BPIFB4, TMED7-TICAM2, SCN1A, SPATA31C2, C1QTNF9B, HHAT, LIPJ, PDE6C, HLA-DRB5, TBX19, EPAS1, FAM184A, EVI5, CCDC30, LRGUK,
DYNC1I1, DDX20, KCNJ1, LRRN4, MTR, ADAMTS4, TSPAN19, LRRIQ1, MAB21L1, BEX4, CCDC86, SGMS2, TMEM63B, CHMP5, MYO3A, FBXO25, ZNF268, ANAPC16, FHL5, CLDN17, STAT2, DNAH5, TPRG1, KRTAP29-1, IL2,
CFAP144, SIDT1, ABRAXAS1, ABHD2, OR1L4, WFDC11, RPUSD3, NFYC, HMGCS2, MFF, RHOBTB2, NMBR, TRAM1L1, NEURL3, GCNT1, TRAFD1, SCUBE2, PDXDC1, ZNF614, MUS81, BMP15, LIN28B, PLCB1, PEX5, NDP,
NCOA3, SPATA31C1, CMTR1, PTPRC, OR3A3, PRKAR1A, LIFR, SMAD5, FCF1, AREL1, CST9, SMG8, LDLR, CD4, OR10H3, WBP2, ZXDB, SNX2, SPINK1, PFN4, GOLGA6L22, GOLGA6L25, TGM4, ZNF425, LMOD3,
ERMN, ADGRF4, OR52D1, AGTR1, WDR91, RGSL1, FAM246B, OR5B17, GRHL2, LIPI, TMEM272, SH3BGRL2, SCO1, IQGAP3, GSDMB, PPP4R3C, KRT10, HEY1, PDE4D, SMIM9, MC3R, IL2RA, TUBB8B, UGT2B4, BATF,
DNAJB11, SEC22B, ZNF727, HSD3B1, AGL, PAQR3, VN1R5, HOXA5, CDC27, CHERP, MTFR1, IL4, NCBP1, TSTD2, EXOC1L, RESP18, OCSTAMP, TLR7, SEPTIN2, TAS2R40, ABCB4, TXNL1, WDR7, OR1D2, FGA,
PATE1, GLIPR1L1, DCPS, TM9SF4, ZSCAN16, SPANXA1, TKTL2, CLN6, RPRD1A, SLC20A2, TTC39C, ANAPC15, SYAP1, NLRP8, OR52E6, DEFB104B, ITFG1, DDX18, LSM6, MMP26, ATP6AP1, ADAM28, WDR11, MSANTD4, OR4C5,
PLPBP, OR8K1, OR14A2, PCDHB13, RNF183, OR4K5, MRPS21, ZNF521, SLC2A12, PRR15, BTRC, FUNDC2, ASB14, EIF3B, NDUFB4, OBI1, TRMT61B, STS, CTAGE15, OR7G1, ZNF81, KLRK1, LGALS8, GCSAML, OR52E2,
ZNF804A, CMTM6, HDX, DLEC1, TRIP4, PCLAF, OLIG1, ZSWIM5, OR10A4, FASTKD3, HOXA1, LRRC43, RNASE12, TAFA1, LDHAL6B, NLRP1, KCNS1, PPP4R4, MUC15, TPK1, MLLT10, OR10W1, KCTD4, HECTD2, FCSK,
RFXAP, CBR4, EDDM3B, OR4K2, YJU2, SNRPD2, GNB5, ENPP1, THEMIS, BPIFA1, ITGB5, TM2D3, MPP3, EPB42, GATC, TRIAP1, GNG11, G3BP2, OR2T6, OSBPL10, CFC1, EXTL3, IL23R, OLFML3, ZNF155,
LRRFIP2, ARHGEF10, CENPN, MCMBP, SEC23IP, SVIP, TYRO3, B4GALT4, ALKBH1, SLIRP, IFNA5, GRPR, ASCC2, ETFRF1, HNRNPC, IL25, IFRD1, HEATR4, APOBEC3C, EIF4A2, SHF, SLC28A2, CDH10, CBLN2, TAS2R8,
SLF1, PARP1, HEMGN, MYL1, KNG1, ADGRE1, SNX31, GATA4, ZNF426, SPDYE5, MTURN, SDAD1, USO1, SPATA12, WDR76, MFAP1, SOX6, MAGEB16, RNF148, ALS2, GPHB5, FGF14, DISP1, GSX1, COX4I1,
KISS1R, CLDN2, DEFB129, TOMM20, ANXA7, PHLDB2, FAT4, WTAP, TMEM192, DTD1, EDEM1, PRKD1, CD86, FAM229B, MUC20, OR2T2, MGMT, OR4E1, TAF1L, FLACC1, CDC6, ZDHHC1, CCDC80, LCE3C, MFN1
